Organism: Homo sapiens
Source: DGIdb

Targets (4):
- ADORA1 (adenosine A1 receptor): DTC
- CYP1A2 (cytochrome P450 family 1 subfamily A member 2): DTC
- USP1 (ubiquitin specific peptidase 1): DTC
- VDR (vitamin D receptor): DTC

Compound: PD-81723
